Organism: Homo sapiens
Source: ChEA3 tissue library, lung
Content: genes co-expressed with the factor in samples of this tissue

Co-expressed genes (300):
ZNF793, FAM221A, CA5A, ZNF383, CFAP92, ZNF788P, RPS6KA5, MTO1, ZNF506, FRRS1L, SLC35E3, ZNF519, RILPL1, MGAT4C, FGF13, C2orf92, ZBTB8B, DISP2, HINFP, RP11-307A17.2, ACSM2B, ZNF445, RP11-308D16.2, CCDC122, AC008132.13,
KCNB1, CYB5R5, XKR4, ZNF891, CTD-2554C21.2, SLC27A5, ZNF850, AC156455.2, ZNF549, C4orf36, ZNF562, CRYBB2P1, RP11-10O17.1, MCF2L2, NANOG, OLA1P3, RP11-153M7.3, PKD1L2, WTIP, TPTE2P2, XKR9, C15orf40, TSLIG3C, LRRC57, NIBAN3,
KIR3DX1, ACOT11, CCDC30, ASB3, ASPA, CATSPERG, RGMA, RNFT2, RDH16, TBC1D32, ARL10, RP1L1, MYLK3, GOLGA8R, EYS, ZKSCAN3, METTL21A, GABPB2, KLHL33, CFAP97D1, DPY19L2P2, ZNF844, ZNF8, MTRFR, ZNF19,
GNRHR2, PCDHA4, CCDC90B, ZNF493, ABRAXAS1, A1BG, LRRTM4, NOS1, IGHVII-30-43, GPALPP1, PGM5P2, FAM186A, ZNF713, GSG1, HTN1, ZNF273, KIF6, OPRD1, EFCAB3, LYRM7, RP11-192H23.4, XPNPEP3, ALG11, GADL1, RP1-76C18.1,
CYSLTR1, CCDC125, SHC4, CHST12, FAM228B, ANKLE1, ABCA9, FER1L5, HERC2P8, INO80C, TMEM212, ZC3H11D, ACSM2A, MED9, FBXO24, L2HGDH, KIAA2012, HAMP, C4BPB, UNC80, SSTR2, RP11-74M13.4, ZNF471, HERC2P5, CFAP54,
ZNF766, ADAMTSL3, ZNF382, PEX26, EFCAB11, ADCY2, ZSCAN30, SHISA9, GYG2P1, METTL2B, FAM47E, ZNF556, C12orf60, TCAF2, TMEM182, MAB21L3, SCAND2P, TCF23, CSPG4P12, HLA-L, ORC4, ACBD7, MROH7, GLIPR1L2, HELB,
CFAP69, PCDHGA6, AL023806.1, ZFP14, NPFFR1, ADH4, PDE6A, ZNF169, RP11-111M22.2, LDHAL6CP, TYRO3, REXO1L1P, RP11-536C10.3, ZNF675, ZNF568, CEP43, NEGR1, LINC02898, C2CD3, SULT1B1, CECR7, FAM153B, CYP46A1, CES3, TTC7B,
GALR1, BBS5, UTS2B, ZNF670-ZNF695, RP5-1063M23.3, SLC7A14, CDH8, SLCO1A2, AS3MT, SERPINA10, MYO15A, ZNF667, ZNF431, CHRNA7, SPINK9, TCTN1, RASGRP3, ASB18, TOGARAM2, TMEM266, KIAA1328, POTEC, ZNF665, TAF8, TRIM73,
ATP10B, TMEM192, LCLAT1, RASEF, SKINT1L, OPHN1, AC008565.1, STRC, EFCAB6, POLR1HASP, SPP2, MMS22L, RP5-1000K24.2, TBC1D8B, ABHD12B, KPNA5, GTF2IP13, SRD5A1, SCART1, ANKRD20A3P, AC008072.1, MIPOL1, OR4A14P, GRAMD4P3, RPS6KL1,
SYNPO2L, C2orf81, CLN5, PARP15, ATXN3, BLOC1S6, RP11-331G2.6, SLC26A8, RP11-402K9.1, CCDC169, ERVW-1, CCDC171, LCN15, IGFL4, NXNL2, DYNAP, HTRA4, SLC22A25, ANKRD30BP2, AP002962.1, TMEM45A, WDPCP, CTC-281F24.3, RP11-526A4.1, SLC13A5,
TCEANC2, FSIP2, EPPIN, NME7, SSBP2, GABRG3, RGSL1, APOL4, ZNF765, RP11-381O7.3, SLC2A5, STK33, SFXN2, CYP3A5, ZNF225, CATSPER2, COL28A1, ZNF716, HSD17B2, ATP9B, OPRM1, RP11-9J18.1, FAM135B, PACRGL, ABCC9,
RAD51D, ODF2L, INTU, BDH1, SLC38A9, ST3GAL2, ZNF470, ZNF527, RPAP2, CSMD3, CT476828.20, UGT8, TPH2, CYB5R4, LRTM3, SLC14A2, ZNF529, KCNV1, RILPL2, REDIC1, SPC25, PATE4, MAGI2, LRCH3, PDE12

Transcription factor: ZNF785 (zinc finger protein 785)
